GO term: cardioblast migration to the midline involved in heart field formation
Species: Sus scrofa
Database: Gene Ontology annotations
Description: The orderly movement of a cardioblast toward the midline to form the heart field. A cardioblast is a cardiac precursor cell. It is a cell that has been committed to a cardiac fate, but will undergo more cell division rather than terminally differentiating.
Identifier: GO:0060975
Synonyms: cardiac progenitor cell midline migration; cardioblast midline convergence
Parent terms: is a cardioblast migration; is a cell migration to the midline involved in heart development; part of convergent extension involved in organogenesis
Aspect: biological process
Evidence codes: IEA electronic annotation

Genes annotated directly (1):
- MESP1 (mesoderm posterior bHLH transcription factor 1): involved in, IEA
